hsa-miR-4720-3p
Homo sapiens, Harmonizome dataset TargetScan Predicted Conserved microRNA Targets

Link: http://www.targetscan.org/cgi-bin/targetscan/vert_70/targetscan.cgi?mirg=hsa-miR-4720-3p
Set type: microRNA
Association: target gene-microRNA associations predicted using conserved miRNA seed sequences
Measurement: association by computational motif search

Genes (256):
CNIH1, DCLRE1B, PRDM6, TRIM67, AOX1, GNG11, BIVM, USP9Y, USP9X, VLDLR, EIF2S1, ACOT13, CD109, TRPC1, GABRB3, RAC2, GNAS, SRSF3, ING1, C1QTNF7, STK24, LUZP2, SUZ12, KICS2, KLF4,
FYCO1, PIN4, ZC3H13, HSF5, ELL2, PDS5B, LRCH2, PLXNC1, RELA, SH3BGRL3, ZNF507, YPEL5, BORCS7, SAMD12, MBTPS2, MN1, STK4, KIF5A, NBEA, GRIA2, ZNRF3, TMCC1, TTC39C, CDH10, TBC1D14,
FAM133A, CACYBP, ZNF655, ARL4C, LRP10, LRP6, PARM1, SPICE1, MAPK7, UBE2Z, VAT1, RANBP10, LUC7L2, PTPN1, EIF5, PAFAH1B1, CNOT6L, CBFB, MEF2C, KRT80, OPN5, DCUN1D3, SNRK, FGD4, TBC1D12,
ADNP, AKR7A2, GDF6, FBXL2, GDF11, TLE4, SOX11, FOS, ZC3H18, NPEPL1, LIMD2, GSG1, RPGRIP1L, DUSP18, GID4, TET1, ETS1, RHEB, UBE2E1, WBP1L, NPR3, CPT2, CROT, DCC, PDCD4,
CLK4, PFDN4, DKK1, AASDHPPT, FOXP2, KCNAB2, CDKN2C, IFFO2, RELN, ARL8A, NCAPG, C3orf70, NDRG4, DACH1, SCAI, ZNF81, MSH3, AMOT, UBFD1, DISP3, CCL20, PDS5A, PRDM8, HERPUD2, TSHZ3,
SP3, SZRD1, SMARCC2, RIMKLA, PPIP5K1, DNAJA3, XPO4, FAM78A, SYT1, USP32, THBS2, KIAA1210, CNTNAP2, ANAPC7, GPR180, ATRN, SOX10, ZEB2, WASF2, VPS26B, IL6ST, DCAF12, PPM1D, SCML4, DUSP4,
RPS6KA3, GLCE, RARA, SNN, CUX2, SNX1, CREB5, LRATD1, ERBB4, PRDM16, LDLR, ZEB1, NIPA1, KCNJ10, GRPR, THTPA, FUNDC2, LOX, RCOR3, MYT1L, RYR3, PTCD3, CTBP1, BRWD3, PCGF5,
PTCHD1, OTUB2, HIPK2, COPS7B, RIC8B, ARMC8, PLCG1, BTRC, CASK, SLC6A1, SLC35A4, TFAP4, PPM1F, FGF1, RORA, VGLL3, GPCPD1, SCN1A, IL33, DDX3X, TET3, ANKRD33B, ZFHX4, YOD1, AP3M1,
PTPN21, NOVA1, NETO1, MEGF10, ATXN7L1, DPY19L1, FAT3, SESTD1, PTP4A2, COL5A3, MINAR1, AEBP2, FAM222B, BSN, TMEM25, ENAH, HECW2, DCX, ZDHHC15, CPSF6, CDH6, ANK3, LRP8, GRIN3A, RICTOR,
PTGR3, RAB11A, HIC2, FRMPD4, NUDCD3, ITGA2, CACNA1E, OTULIN, PEAK1, PDK3, ARID1B, SCRT2, XIAP, EPHA5, GREM1, CISD2, FOXN3, PAX6, USP46, KCNN3, NFYA, FOXN2, UHMK1, RASAL2, KPNA1,
AAK1, RALGPS1, NAA50, GNS, EXTL3, CADM2
